Organism: Schizosaccharomyces pombe
Source: PomBase single-locus phenotype annotations

Genes whose perturbation gives this phenotype (1):
- siw14 (inositol pyrophosphatase Siw14): siw14delta (deletion, gel electrophoresis) PMID:37772819

Phenotype: normal cellular polyphosphate level
A cell phenotype observed in the vegetative growth phase of the life cycle in which the amount of polyphosphate measured in the cell is normal (i.e. indistinguishable from wild type).
Identifier: FYPO:0008134
Parent terms: is a normal level of substance in cell
